# Reynolds syndrome

Organism: Homo sapiens
Source: Enrichr library Rare Diseases GeneRIF Gene Lists
Set type: genes associated with a disease
Resource: https://www.ncbi.nlm.nih.gov/gene/about-generif

Genes (31):
ABL1, ADH1B, ADH1C, ANK2, BOD1L1, CD40LG, CFH, CRP, DRD3, FMR1, FTO, HTR1A, HTR2C, IL18, IRF6, KCNH1, KCNQ1, LEP, LEPR, LMNA, MPO, MTHFR, PTPN11, RAD51, RIPK4,
SCN5A, SLC19A2, SLC19A3, SLC26A4, TWIST1, WASF2
